GABRG2 (Homo sapiens): relations recorded in curated interaction databases

GABRG2 interacts with ABHD14A (IntAct/BioGRID) [PMID 28514442, 33961781]; ATP13A1 (BioGRID) [PMID 33961781]; B4GALT5 (IntAct/BioGRID) [PMID 28514442]; BSCL2 (IntAct/BioGRID) [PMID 28514442, 33961781]; CANX (IntAct/BioGRID) [PMID 28514442, 33961781]; CFTR (IntAct) [PMID 35156780]; CPT1A (IntAct/BioGRID) [PMID 28514442, 33961781]; DNAJC18 (IntAct/BioGRID) [PMID 28514442, 33961781]; DRD5 (BioGRID/HPRD) [PMID 10659839]; GABARAP (BIND/IntAct/BioGRID/HPRD) [PMID 9892355, 11779480, 11948245, 12367594]; GABBR1 (HPRD) [PMID 14966130]; GABRA1 (IntAct/BioGRID/HPRD) [PMID 10449790, 12225856, 14966130, 29950725, 30602789, 30602790 and 1 more]; GABRA2 (BioGRID/HPRD) [PMID 10449790, 31080408]; GABRB1 (HPRD) [PMID 10449790]; GABRB2 (IntAct/HPRD) [PMID 10449790, 14966130, 29950725]; GABRB3 (IntAct/HPRD) [PMID 12225856, 30602789, 30602790]; GABRG1 (IntAct/BioGRID/HPRD) [PMID 10449790, 28514442, 33961781]; GABRQ (HPRD) [PMID 10449790]; GPAA1 (IntAct/BioGRID) [PMID 28514442, 33961781]; HLA-A (IntAct) [PMID 28514442]; LCLAT1 (IntAct/BioGRID) [PMID 28514442]; NOVA1 (IntAct) [PMID 27733149]; PPP3CA (HPRD) [PMID 12574411]; PRKCA (HPRD) [PMID 1321150]; PRKCB (HPRD) [PMID 1321150].
GABRG2 interacts with RHBDD1 (BioGRID) [PMID 33961781]; TUBB1 (IntAct/BioGRID) [PMID 28514442, 33961781]; USP33 (BioGRID) [PMID 33961781]; ZDHHC3 (HPRD) [PMID 15229235].
GABRG2 is in a complex with GABRA1 (IntAct/CORUM) [PMID 11992121, 14681455, 18563923, 18790874, 27493204]; GABRA2 (IntAct) [PMID 14681455, 18790874]; GABRA3 (IntAct) [PMID 14681455, 18790874]; GABRA5 (IntAct) [PMID 14681455, 18790874]; GABRA6 (IntAct) [PMID 14681455, 18790874]; GABRB2 (IntAct/CORUM) [PMID 11992121, 14681455, 18790874, 27493204]; GABRB3 (IntAct) [PMID 14681455, 18563923, 18790874].